# Behcet's disease

Organism: Homo sapiens
Source: Alliance of Genome Resources disease annotations
Evidence codes: IAGP association of genotype and phenotype; IDA direct assay; IEP expression pattern; IMP mutant phenotype

An autoimmune disease that is characterized by mucocutaneous manifestations, including recurrent oral and genital ulcerations, ocular manifestations, especially chronic relapsing uveitis, and systemic vasculitis involving arteries and veins of all sizes.

Associated genes (62):
- ABCB1 (ATP binding cassette subfamily B member 1): implicated, IAGP PMID:22705826
- ACE (angiotensin I converting enzyme): implicated, IAGP PMID:15961928
- ADIPOQ (adiponectin, C1Q and collagen domain containing): marker, IEP PMID:21044750
- CAT (catalase): marker, IEP PMID:17206395
- CCL2 (C-C motif chemokine ligand 2): implicated, IAGP PMID:19782713 | marker, IEP PMID:12712358
- CCR5 (C-C motif chemokine receptor 5): marker, IEP PMID:15501397 | implicated, IAGP PMID:17067435
- CD40LG (CD40 ligand): marker, IEP PMID:22116092
- CFB (complement factor B): marker, IEP PMID:6900632
- CPB2 (carboxypeptidase B2): marker, IEP PMID:15668188
- CRP (C-reactive protein): marker, IEP PMID:12180795
- CTLA4 (cytotoxic T-lymphocyte associated protein 4): implicated, IAGP PMID:19563524
- CYP1A1 (cytochrome P450 family 1 subfamily A member 1): implicated, IAGP PMID:15088300
- DHCR7 (7-dehydrocholesterol reductase): implicated, IAGP PMID:24184224
- EDN1 (endothelin 1): marker, IEP PMID:9132327
- FAS (Fas cell surface death receptor): marker, IEP PMID:9836498
- FCGR3A (Fc gamma receptor IIIa): implicated, IAGP PMID:19026120
- FUT2 (fucosyltransferase 2 (H blood group)): implicated, IAGP PMID:28166214
- HLA-B (major histocompatibility complex, class I, B): implicated, IAGP PMID:16101830; IAGP PMID:11426025; IAGP PMID:12622781
- HLA-DQB1 (major histocompatibility complex, class II, DQ beta 1): implicated, IAGP PMID:23396137
- HLA-DRB1 (major histocompatibility complex, class II, DR beta 1): implicated, IAGP PMID:1358857
- HMOX1 (heme oxygenase 1): marker, IEP PMID:18234118
- ICAM1 (intercellular adhesion molecule 1): implicated, IAGP PMID:12808331; IAGP PMID:11409120
- IFNG (interferon gamma): marker, IEP PMID:21334264; IEP PMID:2154346
- IKBKG (inhibitor of nuclear factor kappa B kinase regulatory subunit gamma): implicated, IAGP PMID:20412081
- IL10 (interleukin 10): marker, IEP PMID:29719061; IEP PMID:15980236 | implicated, IAGP PMID:26654556; IAGP PMID:29294320
- IL17A (interleukin 17A): marker, IEP PMID:21455110
- IL18 (interleukin 18): implicated, IAGP PMID:17055358 | marker, IEP PMID:14727452
- IL1B (interleukin 1 beta): marker, IEP PMID:14600787
- IL1RN (interleukin 1 receptor antagonist): marker, IEP PMID:14600787
- IL2 (interleukin 2): implicated, IAGP PMID:21640045
- IL21R (interleukin 21 receptor): implicated, IMP PMID:21724243
- IL23R (interleukin 23 receptor): implicated, IAGP PMID:20375120; IAGP PMID:22483685
- IL4 (interleukin 4): implicated, IAGP PMID:21640045
- IL6 (interleukin 6): marker, IEP PMID:8164212
- IRF8 (interferon regulatory factor 8): marker, IEP PMID:28592884 | implicated, IDA PMID:28881647; IAGP PMID:26794091
- ITGA2 (integrin subunit alpha 2): implicated, IAGP PMID:12412731
- ITGAM (integrin subunit alpha M): marker, IEP PMID:21719422
- MBL2 (mannose binding lectin 2): implicated, IAGP PMID:15730518 | marker, IEP PMID:15693089
- MIR155 (microRNA 155): marker, IEP PMID:27156371; IEP PMID:30366049
- MMP2 (matrix metallopeptidase 2): marker, IEP PMID:17949555
- MMP9 (matrix metallopeptidase 9): marker, IEP PMID:17949555; IEP PMID:22116092
- NAT2 (N-acetyltransferase 2): implicated, IAGP PMID:15663505
- NOD2 (nucleotide binding oligomerization domain containing 2): implicated, IAGP PMID:19748964
- NOS3 (nitric oxide synthase 3): implicated, IAGP PMID:11908569; IAGP PMID:15705632
- PON1 (paraoxonase 1): marker, IEP PMID:15377545
- PROZ (protein Z, vitamin K dependent plasma glycoprotein): implicated, IDA PMID:14507116
- PTPN22 (protein tyrosine phosphatase non-receptor type 22): implicated, IAGP PMID:17660222
- SERPINE1 (serpin family E member 1): marker, IEP PMID:18341631
- SLC11A1 (solute carrier family 11 member 1): implicated, IAGP PMID:18998137
- SOD1 (superoxide dismutase 1): marker, IEP PMID:12458889
- STAT3 (signal transducer and activator of transcription 3): implicated, IAGP PMID:22205606
- STAT4 (signal transducer and activator of transcription 4): implicated, IAGP PMID:20438790; IAGP PMID:23001997
- TGFB1 (transforming growth factor beta 1): implicated, IAGP PMID:21640045
- TLR2 (toll like receptor 2): implicated, IAGP PMID:24255044 | marker, IEP PMID:18336589; IEP PMID:23908180
- TLR3 (toll like receptor 3): marker, IEP PMID:23908180
- TLR4 (toll like receptor 4): implicated, IAGP PMID:18408113 | marker, IEP PMID:18336589; IEP PMID:18234118
- TNF (tumor necrosis factor): marker, IEP PMID:21334264; IEP PMID:14600787 | implicated, IMP PMID:20601837; IAGP PMID:12632436
- TNFRSF1A (TNF receptor superfamily member 1A): marker, IEP PMID:14600787
- VDR (vitamin D receptor): implicated, IAGP PMID:21820934
- VEGFA (vascular endothelial growth factor A): marker, IEP PMID:15257411
- VIM (vimentin): implicated, IDA PMID:3780056
- VWF (von Willebrand factor): implicated, IDA PMID:15849757

Shown not to apply (15):
- NOD2 : not implicated, IAGP PMID:15515785
- HLA-DMA (major histocompatibility complex, class II, DM alpha): not implicated, IAGP PMID:10375868
- STAT3 : not implicated, IAGP PMID:23127549
- NOS3 : not implicated, IAGP PMID:21957880; IAGP PMID:16463158
- F5 (coagulation factor V): not implicated, IAGP PMID:15077257
- HLA-DMB (major histocompatibility complex, class II, DM beta): not implicated, IAGP PMID:10375868
- TNF : not implicated, IAGP PMID:15875188; IAGP PMID:12770792
- ICAM1 : not implicated, IAGP PMID:10792421
- TLR4 : not implicated, IAGP PMID:19796535
- VDR : not implicated, IAGP PMID:21820934
- TLR2 : not implicated, IAGP PMID:19796535
- IL18 : not implicated, IAGP PMID:21532063; IAGP PMID:16273766
- ACE : not implicated, IAGP PMID:15045629
- CCR5 : not implicated, IAGP PMID:15009175
- PTPN22 : not implicated, IAGP PMID:22396730

Identifier: DOID:13241
Synonyms: Adamantiades-Behcet disease; Adamantiades-Behcet Diseases; BD; Behcet's Syndrome; Behcet disease; Behcet Syndrome
Parent terms: is a autoimmune disease of cardiovascular system; is a anterior uveitis; is a mouth disease; is a primary immunodeficiency disease; is a vasculitis; is a Hereditary Autoinflammatory Diseases; is a vascular skin disease
